# glyceraldehyde-3-phosphate biosynthetic process

Organism: Drosophila melanogaster
Source: Gene Ontology annotations
Aspect: biological process
Evidence codes: IBA biological aspect of ancestor

The chemical reactions and pathways resulting in the formation of glyceraldehyde-3-phosphate, an important intermediate in glycolysis.

Genes annotated directly (1):
- Tpi (Triose phosphate isomerase): involved in, IBA

Identifier: GO:0046166
Synonyms: glyceraldehyde 3-phosphate biosynthesis; glyceraldehyde 3-phosphate biosynthetic process; glyceraldehyde-3-phosphate anabolism; glyceraldehyde-3-phosphate biosynthesis; glyceraldehyde-3-phosphate formation; glyceraldehyde-3-phosphate synthesis
Parent terms: is a glyceraldehyde-3-phosphate metabolic process; is a aldehyde biosynthetic process; is a organophosphate biosynthetic process; is a carbohydrate derivative biosynthetic process
